# negative regulation of amyloid-beta formation

Organism: Canis lupus familiaris
Source: Gene Ontology annotations
Aspect: biological process
Evidence codes: IEA electronic annotation

Any process that stops, prevents or reduces the frequency, rate or extent of amyloid-beta formation.

Genes annotated directly: involved in, IEA (9):
ADAM10 APOE CLU GGA3 PIN1 PRNP RTN2 RTN4 SORL1

Identifier: GO:1902430
Synonyms: down regulation of beta-amyloid formation; down-regulation of beta-amyloid formation; downregulation of beta-amyloid formation; negative regulation of beta-amyloid formation
Parent terms: is a regulation of amyloid-beta formation; is a negative regulation of amyloid precursor protein catabolic process
Regulates: negatively regulates amyloid-beta formation
